temperature-sensitive oculocutaneous albinism type 1
Homo sapiens, GenCC gene-disease validity submissions

Identifier: MONDO:0018137

Genes (1):
- TYR (tyrosinase): supportive (autosomal recessive, Orphanet) PMID:20301345
